# lipid storage disease

Organism: Xenopus tropicalis
Source: Alliance of Genome Resources disease annotations
Further genes annotated only to more specific terms: 375
Evidence codes: IEA electronic annotation

A lysosomal storage disease that involves the accumulation of harmful amounts of lipids (fats) in some of the body's cells and tissues.

Associated genes (11):
- srebf1 (sterol regulatory element binding transcription factor 1): marker via orthology, IEA based on Srebf1 (Rno)
- arv1 (ARV1 homolog, fatty acid homeostasis modulator): implicated via orthology, IEA based on ARV1 (Sce)
- fcrlb (Fc receptor like B): marker via orthology, IEA based on Fcgr2b (Rno)
- LOC100494460 (Fc receptor-like protein 2): marker via orthology, IEA based on Fcgr2b (Rno)
- fcgr1 (Fc receptor, IgG, high affinity I): marker via orthology, IEA based on Fcgr2b (Rno)
- XB5960289 (provisional ortholog of Fc receptor like 4): marker via orthology, IEA based on Fcgr2b (Rno)
- fcrla (high affinity immunoglobulin gamma Fc receptor I): marker via orthology, IEA based on Fcgr2b (Rno)
- LOC116406858 (high affinity immunoglobulin gamma Fc receptor I-like): marker via orthology, IEA based on Fcgr2b (Rno)
- LOC100494132 (Fc receptor-like protein 6): marker via orthology, IEA based on Fcgr2b (Rno)
- LOC116406860 (Fc receptor-like protein 3): marker via orthology, IEA based on Fcgr2b (Rno)
- srebf2 (sterol regulatory element binding transcription factor 2): marker via orthology, IEA based on Srebf2 (Rno)

Identifier: DOID:9455
Synonyms: inborn lipid storage disorder; lipidoses; Lipidosis; lipoidosis; lipoid storage diseas; steatosis
Parent terms: is a lipid metabolism disorder; is a lysosomal storage disease
Child terms with annotated genes: Farber lipogranulomatosis (1); Chanarin-Dorfman syndrome (5); lysosomal acid lipase deficiency (2); mucolipidosis (11); Siddiqi syndrome (2); Sjogren-Larsson syndrome (5); neuronal ceroid lipofuscinosis (43); sphingolipidosis (36); xanthomatosis (4); steatotic liver disease (288)
